# autosomal dominant nonsyndromic deafness 27

Organism: Xenopus laevis
Source: Alliance of Genome Resources disease annotations
Evidence codes: IEA electronic annotation

An autosomal dominant nonsyndromic deafness that has material basis in variation in the chromosome region 4q12-q13.1.

Associated genes (2):
- rest.L (RE1 silencing transcription factor L homeolog): implicated via orthology, IEA based on REST (Hsa)
- rest.S (RE1 silencing transcription factor S homeolog): implicated via orthology, IEA based on REST (Hsa)

Identifier: DOID:0110556
Synonyms: autosomal dominant deafness 27; autosomal dominant nonsyndromic hearing loss 27; DFNA27
Parent terms: is a autosomal dominant nonsyndromic deafness
